GPAM (Homo sapiens): relations recorded in curated interaction databases

GPAM interacts with AKAP1 (BioGRID) [PMID 34079125]; APP (BioGRID) [PMID 21244100, 21832049]; ATAD3A (IntAct) [PMID 22453275]; ATP2B2 (IntAct/BioGRID) [PMID 28514442, 33961781]; CADM4 (BioGRID) [PMID 33961781]; CDH5 (IntAct/BioGRID) [PMID 28514442, 33961781]; CIDEB (IntAct/BioGRID) [PMID 32296183]; CLU (IntAct/BioGRID) [PMID 26496610]; E2F3 (IntAct) [PMID 22157815]; ECH1 (BioGRID) [PMID 27499296]; FBXO7 (BioGRID) [PMID 27503909]; FIS1 (BioGRID) [PMID 32877691]; HDAC1 (IntAct/BioGRID) [PMID 26496610]; HNRNPC (IntAct/BioGRID) [PMID 30021884]; IDE (BioGRID) [PMID 27499296]; MICAL1 (BioGRID) [PMID 33961781]; MTCH2 (BioGRID) [PMID 32877691]; OCIAD1 (BioGRID) [PMID 32877691]; PSMC4 (IntAct/BioGRID) [PMID 28514442, 33961781]; RNF123 (BioGRID) [PMID 29676528]; SCIN (BioGRID) [PMID 33961781]; SIRT2 (IntAct/BioGRID) [PMID 26186194, 28514442, 33961781]; SRC (BioGRID) [PMID 33961781]; TBC1D24 (BioGRID) [PMID 33961781]; VIRMA (BioGRID) [PMID 29507755].
GPAM interacts with ZRANB1 (BioGRID) [PMID 35944360].